# negative regulation of heart looping (GO:1901208)

Organism: Homo sapiens
Source: miEAA, GO Annotations indirect mature

microRNAs (18):
- hsa-miR-124-3p
- hsa-miR-3144-5p
- hsa-miR-3191-3p
- hsa-miR-331-3p
- hsa-miR-3679-3p
- hsa-miR-4292
- hsa-miR-4446-5p
- hsa-miR-4652-5p
- hsa-miR-4667-5p
- hsa-miR-4700-5p
- hsa-miR-6791-5p
- hsa-miR-6801-3p
- hsa-miR-6810-3p
- hsa-miR-6810-5p
- hsa-miR-6826-3p
- hsa-miR-6852-5p
- hsa-miR-744-5p
- hsa-miR-8089
